Organism: Mus musculus
Source: Alliance of Genome Resources disease annotations
Evidence codes: IEA electronic annotation; TAS traceable author statement

Associated genes (1):
- Chuk (conserved helix-loop-helix ubiquitous kinase): implicated, TAS (Chuk<tm1Mka>) PMID:20961246; TAS (Chuk<tm1Aki>) PMID:20961246; TAS (Chuk<tm1Ver>) PMID:20961246 | implicated via orthology, IEA based on CHUK (Hsa)

Disease: fetal encasement syndrome
A syndrome that has material basis in homozygous mutation in the CHUK gene on chromosome 10q24 and is characterized by multiple fetal malformations including defective face and seemingly absent limbs, which are bound to the trunk and encased under the skin.
Identifier: DOID:0060647
Synonyms: cocoon syndrome
Parent terms: is a autosomal recessive disease; is a syndrome; is a Skin Abnormalities; is a Fetal Diseases; is a Congenital Limb Deformities; is a Craniofacial Abnormalities
